Organism: Homo sapiens
Source: Enrichr library Rummagene signatures
Set type: gene sets mined from supplementary tables of open-access papers
Resource: https://rummagene.com/

Labelled down (23):
- NFE2L2 (NFE2 like bZIP transcription factor 2)
- NFYC (nuclear transcription factor Y subunit gamma)
- NRM (nurim)
- NSD3 (nuclear receptor binding SET domain protein 3)
- PARP10 (poly(ADP-ribose) polymerase family member 10)
- PAWR (pro-apoptotic WT1 regulator)
- PTPN22 (protein tyrosine phosphatase non-receptor type 22)
- RTF1 (RTF1 homolog, Paf1/RNA polymerase II complex component)
- SLC9A1 (solute carrier family 9 member A1)
- SNCA (synuclein alpha)
- SPOP (speckle type BTB/POZ protein)
- SRSF9 (serine and arginine rich splicing factor 9)
- TAF11 (TATA-box binding protein associated factor 11)
- TAGLN3 (transgelin 3)
- TCIRG1 (T cell immune regulator 1, ATPase H+ transporting V0 subunit a3)
- TFE3 (transcription factor binding to IGHM enhancer 3)
- TGIF2 (TGFB induced factor homeobox 2)
- TMEM203 (transmembrane protein 203)
- TRAF7 (TNF receptor associated factor 7)
- TRIM25 (tripartite motif containing 25)
- TRIM38 (tripartite motif containing 38)
- WWC1 (WW and C2 domain containing 1)
- YTHDF2 (YTH N6-methyladenosine RNA binding protein F2)

Set: PMC6547541-13059 2019 1713 MOESM2 ESM.xlsx-Betw DN-Unnamed 80
Study: PMC6547541
